[Enterobacter] lignolyticus SCF1: curated Gene Ontology annotations
Source: UniProt-GOA
Evidence codes: ISS sequence or structural similarity

periplasmic space (cellular component, GO:0042597)
- aphA (Class B acid phosphatase): located in, ISS

glycerophosphodiester phosphodiesterase activity (molecular function, GO:0008889)
- gpdQ (Glycerophosphodiester phosphodiesterase GpdQ): enables, ISS
